CCDC30 (Homo sapiens): relations recorded in MSigDB transcription factor motif sets

CCDC30 has its expression controlled by DBP; FOXA1.